# positive regulation of mini excitatory postsynaptic potential

Organism: Mus musculus
Source: Gene Ontology annotations
Aspect: biological process
Evidence codes: IGI genetic interaction; ISO sequence orthology

Any process that increases the frequency, rate or extent of mini excitatory postsynaptic potential. Mini excitatory postsynaptic potential is a process that leads to a temporary increase in postsynaptic potential due to the flow of positively charged ions into the postsynaptic cell, induced by the spontaneous release of a single vesicle of an excitatory neurotransmitter into the synapse.

Genes annotated directly (4):
- Adrb2 (adrenergic receptor, beta 2): involved in, IGI with ComplexPortal:CPX-1070 (occurs in neuron) PMID:20395454
- Afdn (afadin, adherens junction formation factor): involved in, ISO
- Grip1 (glutamate receptor interacting protein 1): involved in, ISO
- Igsf11 (immunoglobulin superfamily, member 11): involved in, ISO

Identifier: GO:0061885
Parent terms: is a regulation of mini excitatory postsynaptic potential; is a positive regulation of excitatory postsynaptic potential
Regulates: positively regulates mini excitatory postsynaptic potential
